Organism: Homo sapiens
Source: miEAA, miRPathDB GO Molecular function mature

microRNAs (1):
- hsa-miR-92b-3p

microRNA set: adenine transmembrane transporter activity
